Organism: Homo sapiens
Source: Harmonizome dataset GO Biological Process Annotations
Set type: biological process
Association: gene-biological process associations from curated gene annotations
Measurement: association by literature curation

Genes (16):
BOC, BTG1, CXCL9, FLT3LG, HIF1AN, IGFBP3, ILK, MAPK14, MEF2C, MYF5, MYF6, MYOD1, MYOG, PLCB1, SMYD1, TNFSF14

Gene list: positive regulation of myoblast differentiation
Any process that activates or increases the frequency, rate or extent of myoblast differentiation. A myoblast is a mononucleate cell type that, by fusion with other myoblasts, gives rise to the myotubes that eventually develop into skeletal muscle fibers. (Gene Ontology, GO_0045663)
Link: http://amigo.geneontology.org/amigo/term/GO:0045663
